endosome
Macaca mulatta, Gene Ontology annotations

A vacuole to which materials ingested by endocytosis are delivered.

Identifier: GO:0005768
Parent terms: is a cytoplasmic vesicle; part of endomembrane system
Child terms with annotated genes: early endosome (361); late endosome (280); endosome membrane (462); endosome lumen (8); CORVET complex (5); endolysosome (19); ESCRT complex (27); pinosome (6); recycling endosome (201); tubular endosome (4); sorting endosome (5); presynaptic endosome (4); postsynaptic endosome (14); endosomal intralumenal vesicle (7); TRAPPII protein complex (8)
Aspect: cellular component
Further genes annotated only to more specific terms: 608
Evidence codes: IBA biological aspect of ancestor; IEA electronic annotation; ISS sequence or structural similarity

Genes annotated directly (6):
- UBXN6 (UBX domain protein 6): part of, IEA
- SPAST (spastin): located in, IEA | colocalizes with, IEA
- TRAF3 (TNF receptor associated factor 3): located in, IEA | is active in, IEA
- PLEKHF1 (pleckstrin homology and FYVE domain containing 1): colocalizes with, IEA
- CHMP2B (charged multivesicular body protein 2B): colocalizes with, IEA
- TICAM1 (TIR domain containing adaptor molecule 1): located in, IEA | is active in, IBA; IEA

Genes annotated directly: located in, IEA (189):
ABCA1, ABCA2, ABCG1, ABCG4, ACE, ACKR3, AHRR, ANKFY1, ANXA1, ANXA2, AP1G1, AP1G2, AP4E1, APP, APPL1, APPL2, ARAP1, ARF6, ARRDC4, ATP6V0A4, ATP7A, ATP8A2, AVPR1A, AVPR2, BDKRB2,
BECN1, BIN1, BIRC6, BLOC1S6, CALCRL, CBLIF, CCR5, CD164, CD1A, CD1B, CD1C, CD1E, CDH1, CDK2, CDKN1B, CHMP4B, CLEC18A, CLTA, CLTC, CPNE6, CREG1, CRHR1, CST7, CUBN, CYBA,
DGKA, DGKH, DGKQ, DNM2, DYSF, ECE1, EEA1, EHBP1, EHBP1L1, EHD1, ENTR1, EPHB1, EZR, F6W2A6, F6Y7T7, FKBP15, FLOT2, FLT1, FYCO1, FYN, GAPVD1, GIGYF2, GP2, GPR15, GRAP2,
GRB2, GRN, H9H2Q7, HGS, HMGB1, HOGA1, IGF2R, INSR, JAK1, JAK2, KCNK1, KDR, LAPTM4B, LDLR, LEPROT, LOC106996433, LOC114669853, LOC114676073, LOC716527, LPAR1, LRP2, LRRK2, M6PR, MARCHF3, MARCHF8,
MIB2, MTMR2, NOX1, NPC1, NSG1, NTRK2, OCIAD2, OPRD1, OPRK1, OPRL1, OSBPL1A, PCSK9, PDCD6, PKN1, PLD1, RAB10, RAB11FIP3, RAB11FIP4, RAB21, RAB35, RAB4A, RAB4B, RAB5B, RASSF9, RFTN1,
RHOA, RNF112, RNF13, RNF167, RNF32, RPS6KC1, RUFY1, SLA, SLC11A2, SLC26A7, SLC2A4, SLC46A1, SLC9A6, SMPD1, SNTB2, SNX1, SNX17, SNX2, SNX27, SNX4, SORL1, STARD3, STARD3NL, STING1, STX7,
STX8, SYT3, TBC1D12, TBC1D14, TF, TFRC, TGFB2, TGFBR1, THSD1, TJAP1, TLR7, TLR8, TLR9, TMEM106B, TMEM184A, TMEM192, TNFAIP1, TNK2, TRIM27, TSG101, TSPAN6, UBAP1, UBR4, VAMP4, VIPAS39,
VMA22, VOPP1, VPS28, VPS29, VPS35, VPS36, VPS37B, VPS4A, VPS8, WIPI1, YKT6, ZNF346, ZNRF1, ZNRF2

Genes annotated directly: located in, IEA | is active in, IBA (11):
OCIAD1 SNX6 TOM1 SNX11 VPS4B TOM1L1 VPS16 RABEP1 VPS35L TOM1L2 VPS11

Genes annotated directly: is active in, IBA (46):
- RAB33B (RAB33B, member RAS oncogene family)
- PI4K2B (phosphatidylinositol 4-kinase type 2 beta)
- EPN3 (epsin 3)
- SNX5 (sorting nexin 5)
- EPN1 (epsin 1)
- STEAP3 (STEAP3 metalloreductase)
- RAB40B (RAB40B, member RAS oncogene family)
- CLINT1 (clathrin interactor 1)
- VPS18 (VPS18 core subunit of CORVET and HOPS complexes)
- ATP9B (ATPase phospholipid transporting 9B (putative))
- SNX25 (sorting nexin 25)
- VAMP7 (vesicle associated membrane protein 7)
- UVRAG (UV radiation resistance associated)
- RAB8A (RAB8A, member RAS oncogene family)
- ENTHD1 (ENTH domain containing 1)
- RAB12 (RAB12, member RAS oncogene family)
- PACSIN1 (protein kinase C and casein kinase substrate in neurons 1)
- BLTP3A (bridge-like lipid transfer protein family member 3A)
- SNX32 (sorting nexin 32)
- RAB33A (RAB33A, member RAS oncogene family)
- ARRDC5 (arrestin domain containing 5)
- ATP9A (ATPase phospholipid transporting 9A (putative))
- DOP1A (DOP1 leucine zipper like protein A)
- RAB3D (RAB3D, member RAS oncogene family)
- PACSIN3 (protein kinase C and casein kinase substrate in neurons 3)
- VPS26B (VPS26, retromer complex component B)
- LOC114675552
- PIK3C3 (phosphatidylinositol 3-kinase catalytic subunit type 3)
- RAB40A (RAB40A, member RAS oncogene family)
- RAB26 (RAB26, member RAS oncogene family)
- BLTP3B (bridge-like lipid transfer protein family member 3B)
- RAB40AL (RAB40A, member RAS oncogene family-like)
- RAB37 (RAB37, member RAS oncogene family)
- RAB27A (RAB27A, member RAS oncogene family)
- RAB3B (RAB3B, member RAS oncogene family)
- BACE2 (beta-secretase 2)
- RAB40C (RAB40C, member RAS oncogene family)
- PDCD6IP (programmed cell death 6 interacting protein)
- STAMBP (STAM binding protein)
- STAMBPL1 (STAM binding protein like 1)
- RAB13 (RAB13, member RAS oncogene family)
- RAB24 (RAB24, member RAS oncogene family)
- RAB8B (RAB8B, member RAS oncogene family)
- EPN2 (epsin 2)
- RAB17 (RAB17, member RAS oncogene family)
- DOP1B (DOP1 leucine zipper like protein B)

Genes annotated directly: located in, IEA; ISS (4):
EGFR, FLOT1, MLC1, OPRM1

Genes annotated directly: is active in, IBA | located in, IEA (30):
- ACKR5 (atypical chemokine receptor 5)
- AP1AR (adaptor related protein complex 1 associated regulatory protein)
- ARRDC3 (arrestin domain containing 3)
- ASTN1 (astrotactin 1)
- ASTN2 (astrotactin 2)
- BACE1 (beta-secretase 1)
- C9orf72 (C9orf72-SMCR8 complex subunit)
- CLVS1 (clavesin 1)
- CLVS2 (clavesin 2)
- COMMD1 (copper metabolism domain containing 1)
- CTSE (cathepsin E)
- EXPH5 (exophilin 5)
- GPR61 (G protein-coupled receptor 61)
- GPR62 (G protein-coupled receptor 62)
- LRPAP1 (LDL receptor related protein associated protein 1)
- PI4K2A (phosphatidylinositol 4-kinase type 2 alpha)
- PRSS16 (serine protease 16)
- PTPN23 (protein tyrosine phosphatase non-receptor type 23)
- RAB11FIP2 (RAB11 family interacting protein 2)
- RAB3A (RAB3A, member RAS oncogene family)
- SNX10 (sorting nexin 10)
- STEAP1 (STEAP family member 1)
- STEAP2 (STEAP2 metalloreductase)
- STEAP4 (STEAP4 metalloreductase)
- TMEM175 (transmembrane protein 175)
- UNC93B1 (unc-93 homolog B1, TLR signaling regulator)
- VPS26A (VPS26, retromer complex component A)
- VPS26C (VPS26 endosomal protein sorting factor C)
- WASHC4 (WASH complex subunit 4)
- WASHC5 (WASH complex subunit 5)
